Organism: Homo sapiens
Source: miEAA, miRPathDB GO Biological process mature

microRNAs (47):
hsa-miR-425-3p, hsa-miR-494-3p, hsa-miR-106b-5p, hsa-miR-26a-5p, hsa-miR-23a-3p, hsa-miR-223-3p, hsa-miR-3617-3p, hsa-miR-9-5p, hsa-miR-34a-3p, hsa-miR-15b-5p, hsa-miR-30b-5p, hsa-miR-16-5p, hsa-miR-30c-5p, hsa-miR-200c-3p, hsa-miR-320b, hsa-miR-3177-3p, hsa-miR-101-3p, hsa-miR-668-3p, hsa-miR-214-3p, hsa-miR-4761-3p, hsa-miR-20b-5p, hsa-miR-93-5p, hsa-miR-9-3p, hsa-miR-4804-3p, hsa-miR-218-5p,
hsa-miR-320c, hsa-miR-519d-3p, hsa-miR-17-5p, hsa-miR-153-3p, hsa-miR-365a-3p, hsa-miR-27b-3p, hsa-miR-505-5p, hsa-miR-29a-3p, hsa-miR-96-5p, hsa-miR-130a-3p, hsa-miR-5000-5p, hsa-miR-29c-3p, hsa-miR-126-3p, hsa-miR-27a-3p, hsa-miR-503-5p, hsa-miR-30a-5p, hsa-miR-20a-5p, hsa-miR-106a-5p, hsa-miR-182-5p, hsa-miR-582-5p, hsa-miR-152-3p, hsa-miR-331-3p

microRNA set: response to starvation
